# MYNN (myoneurin)

Organism: Homo sapiens
Source: ChEA3 tissue library, osteoblast
Content: genes co-expressed with the factor in samples of this tissue

Co-expressed genes (300):
SPAST, MARCHF7, SLC35A5, ZMYM5, CAPN7, PPP4R2, ATF2, ITCH, LARS1, ZNF624, FBXO3, ABCD3, ZNF614, ZBTB11, DNAJB14, ZNF649, HECTD2, LATS1, DCUN1D1, ARMC8, DPP8, BMPR1A, STAM2, OR2C3, MIER3,
VPS54, CPSF2, CGGBP1, ZBTB6, TGFBR1, CSPP1, ZFYVE16, OTULIN, TRIM13, DPY19L4, ZBTB10, MORC3, ANKRD13C, SCAF11, ZNF197, PRKD3, RP11-113D6.10, ZNF420, RNF19A, HCFC2, USP45, CMTM6, COG3, ETAA1, ZNF548,
PMS1, KLHL9, UBTD2, PDIK1L, FRS2, PTAR1, NHLRC2, FAM135A, ZBTB33, TNKS2, HYCC2, DCAF10, RAB3GAP1, ZNF17, KIAA1586, MAP2K4, PHF20L1, RANBP17, POLK, SMARCAD1, ZNF33A, RNF139, MED13, IARS1, ZNF613,
CFAP97, SENP6, SLC38A2, SIKE1, S100PBP, ATAD2B, ABHD13, SOS2, SNX14, EBLN2, FBXW11, FYTTD1, ZNF322, PDZD8, ZFP37, FASTKD2, MARCHF1, GNPAT, KRAS, POT1, ZNF615, FCHO2, DESI2, LRRC49, ZNF354C,
EDIL3, BNIP2, SLC35F4, MFAP3, SMAD4, ZNF776, ZNF140, RDX, SGMS2, KMT5B, FBXL3, DHX36, UBXN7, LPGAT1, USP15, RAB33B, TRAPPC11, MIER1, ZNF12, VCAN, TRAPPC8, ZNF181, NCKAP1, KCNIP4, CNOT2,
RALGAPA1, SERAC1, PPP4R3B, TMEM168, IDE, THUMPD1, ANKRD18EP, AGTPBP1, MAN1A2, EPC2, ZNF112, ZPBP2, ZHX1, RBM45, LANCL1, ZNF441, ICE2, ZNF800, HYCC1, TADA1, DOP1A, RHOT1, GNAQ, SCYL2, PRKAA1,
ARL5A, NAA30, ARHGAP28, ZNF551, CAND1, RNF180, COMMD2, SIAH1, DCAF17, ZNF148, PPM1A, ZFAND4, LPP, RPS6KB1, ELF2, RMP64, LMBR1, FBXL5, ZNF287, ATP11B, MICU3, PAFAH1B1, SETMAR, ODR4, FER,
XRN1, UBE2W, LTN1, CASD1, CUL5, GPR83, AZIN1, LARP1B, CAMSAP2, NFIB, SNTB2, BEND6, CILK1, SIRT1, AASDHPPT, MMGT1, BAG5, ELK4, ZDHHC21, ASB7, RC3H2, ARMCX5, ZNF623, DPY19L3, TMEM106B,
SENP7, ZXDB, ARFIP1, ANKRD50, SHPRH, GXYLT2, SPOPL, RAB30, THADA, HOOK3, GPBP1, AFTPH, DAAM1, ZNF81, SEPSECS, UBE3A, VPS36, TRIM33, LINS1, ZSCAN23, ZNF260, USP38, ASB8, ZNF518A, CAPZA2,
PHKB, WWP1, GSK3B, TET2, FHIP2A, PPP1R2, SLC30A6, WRN, DIS3, SLC30A4, CSNK1G3, TTC33, TMX3, MON2, RCHY1, PIBF1, THUMPD3, PGAP1, PTPN4, ZBED5, SRGAP2C, FAR1, ZC2HC1A, TECRL, MATCAP2,
NADK2, ARHGEF12, MFN1, RSPRY1, IFT88, PIGK, FEM1B, PLEKHA8, APPBP2, MYO1E, ZNF45, WASHC4, SMAD5, TMEM87A, SNX13, DCUN1D4, COP1, HNRNPLL, BTF3L4, ZNF566, ZYG11B, PEX1, GNB4, ZMYND11, CR2,
ZDHHC17, PHLDB2, TBC1D19, ATE1, AGL, ZNF529, PP2D1, BMPR2, CMTR2, PGGT1B, RBM12, YTHDC2, PARG, AGPS, ZNF627, DENND1B, ZNF484, MBOAT2, ACSL3, SPRED1, ZMYM4, RIMKLB, METTL14, USP34, PDS5A
